Organism: Homo sapiens
Source: GenCC gene-disease validity submissions

Genes (1):
- BMPR1B: moderate (autosomal dominant, Ambry Genetics); strong (autosomal dominant, PanelApp Australia) PMID:14523231 PMID:15805157

Disease: brachydactyly type A1D
Identifier: MONDO:0014798
